# cell trailing edge

Organism: Bos taurus
Source: Gene Ontology annotations
Aspect: cellular component
Evidence codes: IEA electronic annotation

The area of a motile cell opposite to the direction of movement.

Genes annotated directly (1):
- PRICKLE1 (prickle planar cell polarity protein 1): is active in, IEA

Further genes annotated to more specific terms (8):
- BST1 (bone marrow stromal cell antigen 1)
- DNM2 (dynamin 2)
- EZR (ezrin)
- FLOT1 (flotillin 1)
- ICAM5 (intercellular adhesion molecule 5)
- MSN (moesin)
- MYH9 (myosin heavy chain 9)
- PSTPIP1 (proline-serine-threonine phosphatase interacting protein 1)

Identifier: GO:0031254
Synonyms: back of cell; trailing edge
Parent terms: is a cellular anatomical structure
Child terms with annotated genes: uropod (8); cell trailing edge membrane (1)
